larval RP5 motor neuron
Drosophila melanogaster, FlyBase phenotype annotations (phenotypic class, or the anatomical structure affected)

Most anteriorly located larval RP motor neuron, developing from neuroblast NB3-1 (Schmid et al., 1999). It innervates all ventral longitudinal (VL) and ventral oblique (VO) muscles except for VO3 and VO6 (muscles 6, 7, 12-16 and 30) in abdominal segments and all ventral longitudinal muscles (VL1-4; muscles 6, 7 ,12 and 13) in thoracic segments (Schmid et al., 1999, Mauss et al., 2009).

Identifier: FBbt:00001457
Synonyms: larval vCE neuron; larval ventral common exciter; MNSNb/d-Is; RP5 neuron
Parent terms: is a RP neuron; is a lineage NB3-1 primary motor neuron; is a type Is motor neuron; is a larval internal muscle motor neuron
Child terms with annotated genes: larval A1-7-innervating RP5 motor neuron (1)

Genes whose perturbation gives this phenotype (2):
- ko (knockout): ko<a.hs> PMID:9311990
- Ptp52F (Protein tyrosine phosphatase 52F): Ptp52F<18.3> PMID:11684671

Further genes annotated to more specific terms (1):
- caps (capricious)
